Regulator: TOX2 (TOX high mobility group box family member 2)
Species: Homo sapiens
Database: RegNetwork

Targets (1):
- ZNF461 (zinc finger protein 461)
